ZNF80 (Homo sapiens): relations recorded in curated interaction databases

ZNF80 interacts with CALCOCO2 (IntAct/BioGRID) [PMID 32296183]; CARD10 (IntAct/BioGRID) [PMID 32296183]; CDR2L (IntAct/BioGRID) [PMID 32296183]; GOLGA6L9 (IntAct/BioGRID) [PMID 32296183]; HOOK1 (IntAct/BioGRID) [PMID 32296183]; KRT27 (IntAct/BioGRID) [PMID 32296183]; KRTAP10-9 (IntAct/BioGRID) [PMID 32296183]; KRTAP12-3 (IntAct/BioGRID) [PMID 32296183]; RAD21 (BioGRID) [PMID 22145905]; VMAC (IntAct/BioGRID) [PMID 32296183].